nutrient utilization: decreased (arginine)
Saccharomyces cerevisiae S288C, Saccharomyces Genome Database phenotype annotations

Parent terms: is a nutrient utilization: decreased

Genes whose perturbation gives this phenotype (1):
- CPA2 (carbamoyl-phosphate synthase (glutamine-hydrolyzing) CPA2): reduction of function, classical genetics, reduced growth in the absence of arginine at 30 deg C; defect is exacerbated at 37 deg C PMID:8626695
